Gene list: POLR2A GM18951 hg19
Species: Homo sapiens
Database: Enrichr library ENCODE TF ChIP-seq 2015
Set type: target genes near binding peaks of a transcription factor in ChIP experiments
Resource: http://genome.ucsc.edu/ENCODE/downloads.html

Genes (2000):
ZNF346 FAM53B LOC401588 VMP1 IL12A LDAF1 ACBD3 MKLN1 PSMD4 RIPK2 MYADM NDUFS3 RPN2 ZDHHC18 EBP LINC01547 TTC27 ABCC5 ZNF44 RNF207 KLHL24 GPX1 ZNF778 MRPS31 SLC4A2
GRIPAP1 MTHFD2L MAPK1 RPL39L NUFIP1 ZNF791 PRPF3 SPHK2 ARHGDIB SIRT1 COQ9 ZNF622 NUP210 RIT1 ZNF251 CNNM4 GPRIN1 HELLS HACD1 DCUN1D4 TAF2 YKT6 PTEN LOC100507250 HARS2
TMEM184B TRIP4 PIH1D2 RALBP1 PTPN22 TOMM7 SQOR GPS2 LUC7L3 USPL1 PPP2R3C MRPL15 ALKBH1 ZNF658 CYB5R4 ANKRD27 AFF4 CBFA2T2 ATG4A COQ3 ISOC1 ZNF397 CRYBB2P1 RAB2B LOC400604
UBA52 SLC12A9 SMURF1 WASHC2A NFE2L1 ATG101 KLLN SRRM1 LETMD1 CENPF RASSF7 NEU1 TSN LOC96610 RFX2 GM2A REEP6 SGO2 PACC1 CDV3 UTP23 IRAK4 HMGN2 EDN1 RNF166
CNOT1 PRPSAP2 ERLEC1 MPHOSPH10 XRCC4 WDR70 RINT1 ZNF512B DESI1 RPL21 UBAP1 LOC100505826 TBC1D5 POMZP3 DGCR8 ZNF321P HIGD2B BIN1 LOC100272228 ARF1 NID1 AIP LOC100507501 FBXO3 FCSK
OXSM METTL1 IKBKB LOC646626 ZNF677 ATP6V1H KCTD17 FZD3 EOGT HEXA-AS1 GBGT1 NOSIP CCDC174 CCDC77 TOB2P1 RAB11FIP3 TRPC1 ZDHHC16 PSMA6 ZNF461 RBM38 TJAP1 BTBD2 CRK VAMP5
TAF1 TRMT10C NCBP1 FES POLR1C MARCHF7 TIMM29 NUDT17 ZNF273 GAK OTUD7B FAM110A CCT3 CDC26 STAG3L4 SELENOT IL4I1 COPRS ERO1B TRIM37 ZNF41 ZNF227 ZNF625-ZNF20 SLC10A7 LOC100289341
DCTN6 MIR658 FGFR1OP2 CEP170 CCS TMED7 ANKDD1A TUSC2 LCMT1 VCPKMT YIF1A EPC2 SLC25A17 SKA3 GOLIM4 TEX2 ETV5 RAB11B RECQL UQCRB LCP1 EPG5 NDUFAF1 METTL3 AGAP2
CALHM2 PSMD12 SUOX DCAF15 RALA CPTP TSEN2 FBXL5 TAF13 GLIPR1L2 CCDC71 OPA1 CBLB EDEM3 MIR1181 LOC255512 GATC PRDX2 ZNF709 MOCS2 N4BP2 POGK MIR4767 ZFP14 RPL23AP7
ANO5 ANKRD33B TMEM53 PHRF1 MARF1 CEP85 ZNF543 CTU2 FAM131A ZNF564 LOC158572 NDUFS8 NFATC2IP DPH3 IER5L RAB11FIP2 KBTBD6 ARL4D RPAP2 NEK2 TSPYL5 HCFC2 ALG12 UBE2T SRSF10
TMEM256 OFD1 EAF1 TTC28-AS1 NLRC3 COQ5 PCMTD2 LOC100507589 VCF1 ZNF780B TNRC6B SPA17 DDX39A RSL1D1 STX4 WASHC2C EIPR1 KLHL26 ABL2 NRIP1 EIF2B1 THAP4 SNX11 CLCN5 RNF213
SNAI3 MED27 SAT2 GNPTAB ZNF576 EDEM1 INTS13 ZSCAN21 MTG2 CTDSP1 ZNF845 STARD4 TUBGCP6 EAF2 CTNS EFCAB14 ENTPD6 PSTPIP2 DISP3 TBP ROCK2 EIF3M HSPA5 MMP17 HERC2P2
ZNF224 EXO5 LOC100506994 ARFGEF2 BTBD10 LRRC40 GPKOW ADGRG5 ZNF334 RGP1 CCNQ PXMP4 RIC3 RGS10 CYTH4 THUMPD3 FARP2 METTL13 MTF2 EBPL POLR3K RBM27 MAP3K12 RPS6KA4 E4F1
TMEM41B BASP1 POLR3A RNF114 RIMKLA TRIM32 HARS1 POU2F2 KIF15 ZWILCH KRIT1 LRIG2 KIF16B ARB2A ADSL BAG1 GATD3 ALG11 PRMT7 DESI2 OSTC CCZ1B ATP1B3 SFSWAP ZC3H7B
FBF1 NOL6 SIGMAR1 SGTA MCAT ATP2A3 PIGX COPB1 SPOUT1 BLTP3A TBC1D13 FAM168B MRPS27 SSR2 MPDU1 SESN2 CFAP20 DOLK METTL2A GON4L MAU2 CHCHD2 CHMP2B SLC5A6 GOLGB1
TIMM9 SOCS5 YIPF1 OAT LIN7B SARM1 RNF185 ZNF226 CCDC121 CYBA MBD4 ABHD11 ARMC1 PI4KA GORAB LOC100286844 CEACAM21 MED8 ZC3H12C TM7SF3 RBM28 BAZ1B RPL39 SLC20A1 B4GALT2
ATP5F1D NR3C2 ZFHX2 RPLP0 DTX3L BTBD6 STEEP1 TMEM165 VPS4B ATP5F1E DUS4L TIMM22 SAR1A GPD1L SURF2 RNFT1 COPS9 MAFG-AS1 CITED2 SHMT1 YARS1 EYA3 YIF1B PLAC8 LINC00954
TNFRSF12A CLTB ZNG1C RPL3 GOLGA5 ABCC4 GALNT12 INTS1 MED21 ATG2A CHCHD7 RAD51C AIG1 GOSR2 GLOD4 ZNF256 SNRPB2 KPTN EFCAB7 RNGTT ATP5MF-PTCD1 IFFO1 RAB20 ITGAL LTA4H
SEC22A SEPTIN7P2 UBXN1 MANEAL TMEM126A SS18 SH3KBP1 PLD2 ZNF573 CCDC159 HEATR5B LAS1L C3orf62 CRBN MED23 ARID4A SMYD4 ZCCHC4 PRKRIP1 TSLIG2 TTF1 TLCD3A GTF2A2 DENR LOC100505681
MTARC2 MRTFB ZNF451 NACC1 WDPCP CDIPT VCF2 DGCR6 NOP58 NT5C3A SCAI CDC25C STX16-NPEPL1 MVB12A AMZ2 DOLPP1 GGH OSTM1 ZNF625 MCPH1 GLMP SLC36A1 ALDH4A1 ZNF211 TMEM248
PILRB RPL35A RPS6KA5 CADM1 CBLL1 IGFLR1 NEMP1 PSPH CDK5RAP1 BROX MED31 HSP90AB1 AMZ2P1 RTL8C COPE ZNF347 MCFD2 SPICE1 UBE2K RPL18A CCDC138 NMD3 ATG14 AKAP17A PIGP
CLK2 AKAP13 SPMIP4 PRELID3A SLC50A1 ZNF816 MPST UNC13B ZNF284 PPM1D G6PC3 SLC37A3 METTL2B BBS1 FOXM1 NBAS ARL6IP1 HINT2 PCED1A KCTD13 STAG3L3 SMARCA4 ZNF620 TRIM56 DCAF6
C22orf23 NISCH STK11IP COMMD2 YWHAB LOC339803 ACAD10 NDUFAF7 EXO1 MIMS1 POLR1H ZFP3 DBI SAP18 PIP4K2C TOP2A ARIH2 UBXN7 GLI4 ORC5 FPGT-TNNI3K MCEE LRPPRC MRPL35 GPC2
ZNF416 CRYL1 MCM10 AVEN PCYOX1 SUPT16H NKAPD1 MCRS1 MRPS10 ARFGAP1 DPH5 DVL2 PANX1 GFPT1 ZNF568 PREP ENO4 RBM23 SCAF1 RAB5B ERLIN1 MCRIP1 VASN TRIM44 MAGOH
DAPP1 SLC25A46 MCTS2 GDF15 NDUFB9 SCYL3 ANKRD10 ZNF764 C1orf35 LOC100302640 ZBTB6 H2AC20 CHCHD10 GCSH ZSCAN23 ZHX2 AGPS RPLP1 DDA1 ALAS1 RAD18 PPOX CATSPERE PRR13 ATP6V1E1
TRIM68 NELFA KLHL17 YIPF5 ZNF829 CANT1 RRP1 BCKDHB CEP68 RBM4 FRMD8 MARCHF2 INTS5 SMIM15 CDADC1 TAB3 CABYR TOP3B LOC100131234 WDR31 PAICS MRGBP ZBED11 CISD2 LEPROT
IFI27L2 TMEM161A RHEBL1 BMS1P4 BPGM ZNF700 THEMIS2 VPS16 NDOR1 SRSF9 COPS4 BCL7C KIF2C ALDOC CHPT1 CCT6A3P ILF2 ZNF529 KBTBD7 PPP1CA MCM2 CMC1 RANGAP1 TP53TG1 RIMS3
TAF15 SPRYD3 EIF2AK1 SIL1 ZNF304 HMSD TRAPPC8 MED30 IP6K2 DHX8 RNF32 DFFB ELOVL1 TSEN54 SLC22A5 YBX1 TRAPPC4 ING3 PLRG1 RHOT1 THOP1 ADCY6 PCYT2 TICRR GBA2
OAZ1 ASPH TPP1 CPSF4 UEVLD FAM86EP ITPA PIEZO1 DNAJB6 GPS1 MTRF1 RALGDS VBP1 MECR TBL1XR1 WAS TAF1A LOC100288846 SLC25A23 SART1 NAGK ITGB1 LOC148189 AQR TSPO
EIF3E YIPF3 S1PR2 UQCC2 USP32 GAS2L3 TMOD2 ULK1 UBA6 TXNL1 PFDN5 MAP3K13 NEIL2 PON2 MRPS9 MRPS26 DCAF7 ZNF600 MAP1LC3B ZNF783 SUCLG1 CGRRF1 THADA PREX1 SUGP2
SUPT5H URB1-DT PXK LOC728739 BRICD5 DNAJA3 DDX19A SEPHS1 MIOS EIF1B FYRD1 LOC100130691 MRPL45P2 ERCC6L2 NICOL1 CAPZB IL12RB1 SLC25A6 MIR2861 UBB SELENOO GINM1 FCHSD1 JPX SRGN
TTC38 UNC119 MIS18A ZPR1 PIGQ ZNF629 ATF6B NR1D1 POLR2F SUDS3 ESS2 NSMF DIDO1 RPAIN ALKBH3 PPP1R3F USP18 SPTAN1 LRP12 YAE1 NUDCD1 STRAP ZBED8L ATP6V0A1 DPY19L2P2
DPYD BRCA2 CDC23 SRM GARS1 SPATA32 ZNF45 TPCN2 MIR2110 HPF1 GUCD1 SLC26A6 USP39 NME1 LINC00240 SIK2 SEC23A SLF1 MPLKIP BFAR HERC1 CTNNBL1 RPL22 ANO9 FNIP1
TMUB2 TRMT61A AARS1 EMC9 ARHGEF18 CWC15 CHLSN SUMO3 ERCC3 ZNF212 ZNF445 ITM2C SLC33A2 ASH2L EBLN3P NABP2 NEK4 TMEM167A MAP3K9 ARMCX3 DLGAP5 SCAP AGPAT4 GFOD3P DHRS1
ATP5MC1 INIP POM121 ZC3H7A THAP6 LPCAT3 LYL1 DNAJC25 RYK SLC35F6 RNFT2 NPLOC4 THSD1P1 CYB561D2 TIPIN UQCRQ FAM193B ATP7A TEX261 TOR1AIP2 TRMT6 SNHG10 LOC220729 MIR3187 DDX5
CEBPZ KCTD5 NHP2 LOC729156 FGF14-IT1 THOC5 NAPA FOXRED2 MGMT XRCC1 RNF187 PREPL STAM WRAP73 SMG8 ESCO2 ZNF71 ATP13A2 RER1 PRRG4 ERCC4 USP8 DXO ELAPOR2 RAB3D
PRELID3B ESYT1 UGDH SSU72 ZDHHC24 RADX ABCB7 MSL1 NOTCH2NLA LOC100287015 JAK2 ZSCAN12 RINL LOC400657 KCTD6 MZT2B DNMBP MIR21 KLHL25 GPSM2 EXOSC3 MMAB GGCT ARRB2 IFT22
ZNF8 NDUFA7 MIR4651 DGKE TIMM17A LRRIQ3 ADNP SF3B1 TFAM MRFAP1L1 MMS22L ZBTB26 DHDDS UBFD1 TMEM80 VTA1 CENPA MFSD6 OXR1 ARF3 UCHL3 RPS23 HBS1L TP53BP2 POLR2J2
LOC100506963 AP3M1 AREL1 LOC100507299 PSMA5 SEMA4F KCNJ2-AS1 CZIB SLIRP RABL3 LOC440944 NTHL1 LLGL2 RABGAP1L GNPDA1 NAGA SCAND3 QARS QSER1 GNL3 PCYOX1L VPS39 CEP20 DOCK4 KLHL18
PDK1 ZNF784 DCTPP1 TBC1D8B MOB1B KLF2 VPS33A RANBP1 PPP2R5E TBCCD1 LAMTOR3 M6PR ABCF3 ABCD3 EIF3D GNB2 MRPL37 ADCK2 ZFP82 ARID4B ATP5IF1 HLA-DRB5 ZFPL1 COMMD1 LINC03040
KIAA0513 METTL6 PTRHD1 ANKRD34A MOAP1 RAB5A DPY19L4 ECE1 AP5M1 PUF60 RRP7BP ZNF837 DDX46 SLC8B1 COX8A DYNC2I1 PTGIR SCAF4 YRDC TMED2 PDX1 TELO2 COX20 SPAST BRCC3
OSBPL7 CDIN1 ELMO2 SRP19 ZNF528 SMURF2 PLIN3 SPATA33 PTRH2 BORCS8-MEF2B ABT1 MYO9A MARCHF5 NDUFAB1 DNAJC25-GNG10 RAB33B PDXDC1 ZDHHC13 XKR8 C21orf58 CUL3 CNPY4 STK4 ZNF322 ZNF408
RAD54B UPF3B ACOT7 GATAD2B ZNF275 MKI67 MAEA HCST MSANTD4 CYC1 FRG1 ADCK5 MRE11 ZNF484 EEF1D TICAM1 HILPDA ZNF292 KPNA5 TMPPE PGS1 C1GALT1C1 NME1-NME2 MIR3180-5 KIAA1549
ATP6V1F ANKRD31 ZNF491 IDH3A AHSA1 DBT TPRKB CLTA PAPSS1 HCG25 TMEM177 SPRTN EMID1 ATOX1 STRADB MIEF1 DTWD1 FASTKD5 SPAG16 TPRA1 IFT88 SNRNP40 ELP5 PHETA1 NOL10
CWF19L1 SSX2IP GTF2H5 PPP2R3B SEL1L CECR3 PYCR2 NDUFB8 VCL SLC30A1 IFT56 NSMCE1 CIAO1 HNRNPA2B1 TOMM22 PLK1 SCRN3 TMEM214 SP100 FBL ACP5 NEDD4L PPWD1 BCAT2 CCDC136
ILKAP SUV39H2 RHOT2 APTX CEBPA TLE4 AKAP8L SEC31A MAFK IQGAP2 PRPF39 CTR9 ALG14 RHBDD2 PGD LINC00235 SLC25A44 TBC1D7 DUSP23 RABEPK ATG10 TXNL4A GHRL ZNG1E WDFY2
SKIC3 VPS53 SHB EFCAB11 ALG3 TWSG1 TAF10 RRN3 MCM3 FGF9 TRAPPC13 NXT1 CRLS1 GNRHR2 PBK SASH1 H2BC8 MYO1G RIPK4 LRWD1 ZNF562 DLG4 TMED10 LINC00115 RICTOR
CACNB1 FAHD2A STX16 MRPL1 IFFO2 LOC100630918 LRRC57 ZFP37 ERMAP FAM120B LETM1 BBS10 ARL6IP5 CSTB PIM1 ZNF843 COMMD4 DNAJC30 GTF2H3 DPP7 PIK3R4 STOM TRAM2 GCAT GAA
PDK3 TOLLIP PIGT PDHA1 TTC39B NSRP1 HRAS SNHG7 MICALL2 GLE1 SUSD1 FAM114A1 ZNF433 HABP4 C11orf71 SPTLC2 SLC7A6OS HELZ2 ZNF28 DNAJA2 SIN3B UTP18 TNPO2 PIK3AP1 CMSS1
SKA1 SPATA2 PITPNA EDC4 CXXC4 LOC100129858 ARL2BP ZNF614 SLC39A1 FAM149B1 PLBD2 ZSCAN30 MRNIP ZNF501 ABHD17C ACER3 PEX11G PHF6 AP3M2 ALAD NCK1 PRORSD1P UCK1 ZNF816-ZNF321P PIN1
RELCH GABARAPL2 PAX3 TBC1D15 VPS4A ATG4C BRI3 RBM19 ZNF155 MPP1 CEBPD PER1 PACRGL ZCCHC7 CLUH MPI RNF32-DT MIR4707 CRTC1 SSH2 EXTL3 LRRC8A HNRNPUL1 C12orf60 TMEM256-PLSCR3
STAU1 IFI6 TTC4 PEX16 CYRIB ZNF703 RARS2 SNU13 TMEM140 TRMT61B TACO1 TIRAP PAK4 ETHE1 FUCA1 DCK NHLRC4 ERGIC3 CERS5 NDUFB5 UBE4A SMNDC1 YWHAG ZNF815P YTHDF1
LRRC27 RECQL4 LMNB2 A4GALT NUDT9 TIMP1 LOC728730 VWA8 NDUFV1 LENG9 UBLCP1 DEPDC1B RMP64 CRNDE LRBA NUP85 DDX59 RANBP10 RAB39A KIF9 MIR25 MRPL22 CHD2 MAPK8IP3 AP3S1
KDM5B NEDD4 DDX51 STOML2 POLR2J RETREG1 PAXX NOPCHAP1 TPR ZNF266 PPP1R13B ZC3H10 PPIE H2AZ2 ACTN4 POC1A AP1AR DCAF12 ZC2HC1A LHFPL6 ELP3 MAZ LOC284023 TMEM106B PSAP
NAA30 TIAL1 CTU1 INSIG2 SLMO2-ATP5E DGCR6L CCDC43 CDKN2AIP BSCL2 MCMDC2 TPP2 PSMD1 WDR7 BRMS1 ALDOA ACSF3 EIF3H GLYCTK DHTKD1 ATRIP SP2 ZBTB3 UPF1 CISD3 RNPC3
PDLIM1 PARPBP PITHD1 ZNF76 ZNF496 POP5 TIMM44 EIF3I TMEM273 DGUOK POLG GFER ZMAT3 HS2ST1 PPP1R7 OSGIN1 ACTR10 WDCP TXNDC11 TAF6L PTK2 MAP3K14 SEMA6A HMGN4 SDAD1
CCDC32 ANAPC7 FBXO30 ZNF554 AMDHD2 NUP133 C14orf93 DUSP18 MAP3K4 NAA35 CCDC24 SH3BGR KLC4 SH3GL1 PIP5K1C CTNNA1 LOC150776 STAT2 PSKH1 USP13 PPFIBP1 LOC92249 GLMN MRPL32 ANKS1A
C1orf74 XIST ABHD17A ANKRD26 GTF2H1 SPATA7 EDC3 BRPF1 AGER NELFB LAMTOR1 ZNF143 ZKSCAN7 NCKAP1L MRPS12 PTPN18 SLC9B1 TRAP1 ATP6V1C1 ECI2 C11orf58 GPBP1 PLAU SRP68 NDFIP1
VPS13D SURF1 EHHADH RSAD1 STK38 PRMT9 ANAPC4 LCA5 RUFY1 ZNF417 RNF167 FBXO24 SNRNP48 ZNF781 USP35 WIPI2 SAPCD2 TMA7 ABRAXAS1 NARS2 DDX10 DUS1L MRPL39 NUF2 RGCC
PIK3C3 RND1 FBXO39 RETREG3 CCDC163 JAKMIP1 SCARB2 MRPS21 AIDA ZDHHC7 FBXO11 GFM2 PSMB6 TMTC3 UFM1 GLIPR2 TUBGCP4 MYO6 CUTA DCPH1 CHST2 F2RL3 STAG3L2 TMEM25 ERRFI1
ECI1 MAD2L1BP RACGAP1 VPS33B TBK1 TUBB2A TMEM258 TRIM62 TSR2 GK NSDHL AP2M1 SRSF11 TYW3 TSR3 BBS4 RCSD1 ACRBP TNRC6A MORC2-AS1 TBCD IFT38 DNAJB9 SUV39H1 ATP6V1G1
CIRSR DELE1 SP140L NAP1L4 CIAO3 LOC100289361 EBI3 DNAL1 GRAMD1A SEC23IP HSD17B11 USP31 UBA7 IRAK1 CTDSPL2 SLC25A16 POLR2G DAGLB SRP14 KLHL21 PRC1 MOCOS FAM229B SUN1 ELP1
CDCA7L TMEM97 DNAJC9 CYTIP ZNF174 LRRC61 NHLRC3 R3HDM4 AGO3 RPAP1 MCOLN1 ALS2 POM121C PANK4 BTBD7 PPP4R2 PTDSS2 NGLY1 NEMF HMOX1 TMCO4 TUBA1C ZBTB4 RNPEPL1 ARPC1A
GINS1 RGS2 SELPLG GOPC SLC29A1 HAUS2 WWP1 ERP44 TRAPPC2L DRG1 MED1 PIGG ATG16L2 DICER1 ANXA2R GPR55 SPRYD4 NIF3L1 MRPL45 POLR1F ROGDI SPATC1 ATXN7L3B NDUFV3 MID1IP1
S100A13 PCYT1A ANKRD50 UBOX5 NDUFA11 PATL1 RRP1B GNPTG DGAT1 TNFRSF13B ZNF687 C8orf82 SNIP1 HSD17B7 APOBEC3C ARMC9 DCTN3 ACP2 CPXM1 RALGPS1 POLA2 CNR2 KIAA0825 ADHFE1 CLYBL
DARS2 FPGT SMCHD1 EIF4H ACO1 STXBP2 ZNF43 CILK1 AP5S1 DLGAP1 BCL2L2 ZNF519 MRM3 LOC728743 LOC100507564 ATP6V0B ADIPOR2 USP22 DHX57 PWP2 WDR5B AK2 ZNF594 CFAP20DC TRIAP1
TRPM2 PLCB3 CENPL CFAP410 GNAS-AS1 NUSAP1 SNRPA1 TTC1 ZNF551 PALS1 WDR20 LAG3 BCLAF1 WBP2NL DONSON RSL24D1 PSME4 NKX3-1 CBY1 NPM3 HNRNPLL GALE MCMBP POLR2I PFKL
ERCC5 ERCC6 PECR ZNF367 RWDD4 NPHP1 TMA16 MTERF2 MEF2D LOC100506804 USP51 HES6 RAB18 SNX10 ZBTB34 GSTCD FMNL2 FLAD1 CLASP2 DNAJB1 SUFU RAB5C ANKZF1 UBE2C HIF1AN
MRPS18A TRIT1 CEP72 LOC730101 MEF2B HNRNPA1L2 SREK1IP1 PLEKHA2 ZSCAN16 FLJ33065 ISOC2 ZNF770 NXF1 SLC25A4 TATDN1 SYTL1 WIPF1 LOC100506844 RRP36 KIF3B SNAPC2 RETSAT MOB3A CLIP2 SGMS1
FA2H KIF14 PDZD8 KIAA1586 SYNJ1 LOC253039 SMIM11 ST6GALNAC6 URM1 DDX52 TCTA PSMD6 VAMP2 STOML1 LRRC8B UBE2W UGGT1 DHODH BPNT1 LENG1 DLST TARDBP LOC441242 PIGA ZNF222
CC2D1A VPS11 GALNT11 CDC27 AAR2 ATAD1 HAUS5 RAD21-AS1 GSTM1 PTTG1 ZNF426 NFRKB SSRP1 CPSF2 LIPA HPDL ZNF571 NDUFAF6 ABAT NPEPPS ZMAT2 PSMB7 GPAT4 HMGN5 EZH2
BCL2L2-PABPN1 FEN1 ZNF225 CARMIL2 CUL9 BAG4 SIAH1 CCDC34 SZT2 CD99L2 SMDT1 ZNF749 EWSR1 CPOX SOD2 COA4 RNF4 CCDC59 C9orf78 NIFK HELZ CCDC9 SHQ1 PRUNE1 ARHGAP26
RPL28 WDR35 COA3 THYN1 FOXA3 CENPC UBE3D LOC284385 SIRT2 SYTL2 PPP1R21 DTWD2 PSMD10 RDM1 RRAGC RNASEH2A UTP14A ANKRD54 COASY NOL9 LOC728613 CAT CSNK2A1 GOLGA7 LOC344595
TDG LLPH RRM2B NSUN6 RPAP3 SREBF2 METTL26 MSRB1 KIAA0319L TRAK2 OCRL TWF2 OGFOD3 STAG1 PIK3R6 RTF2 TMEM219 SHARPIN SCAND2P FN3KRP SNHG32 KBTBD4 CACNB4 LOC100506190 ORMDL2
DENND1C ZNF136 HSD17B10 RPRD1B TMEM94 TFIP11 MLLT1 GPATCH4 MRPL33 LINC01530 USP7 TMEM203 IFT54 SUPT3H RMI2 CNTROB BPHL DMXL2 DSCC1 TBCE CDK5RAP3 LOC440288 SMYD3 SLC16A5 SASS6
ZNF773 CCNI RNF123 ATP5MF KYAT1 ENTREP3 NUP43 H3C11 LYSET RHOG IQCC SPIDR SELENOW ARPP19 CCDC62 RPL30 DCHS2 MTMR14 TAF11 PCGF3 AZI2 UTP25 CLPTM1L PHF2 MSI2
ZNF318 ROPN1L GGA2 MKNK1 FUNDC1 MTERF1 ERCC6L RBM34 CFAP263 CPEB4 SLC10A3 NBPF3 CWF19L2 MLXIP MELK RFX5 ABHD8 MANEA COQ10B ERCC1 ZNF443 RNF126 HLA-DQA1 RASSF1 MRPL10
RPL21P28 TK1 ATP6AP1 TMEM14C FAM219A MRM1 SDHAP2 C2CD2 TMEM138 LOC728752 PARK7 DDX17 CASC3 ZNF271P ORC3 DHRS11 TMED7-TICAM2 MYO1D POLR2C COPS7B HEBP2 SMU1 RPF2 GBF1 EIF5A2
ASCC2 LDHC C1orf220 TMEM208 NUP153 BORCS8 BMI1 SLTM NUP58 SEH1L ATAD5 KNTC1 MRPS34 DIMT1 ILRUN SORBS1 TMEM120A HPS4 MRPS2 SPIN2B MBD5 CFAP68 EXOC5 SAP30 PEMT
SAR1B PPP4R1 ZNF35 RNF115 GLRX TASP1 SLC35E2B TULP3 FBXO45 RANBP6 GPN3 NTPCR TMEM14B GAN CASTOR3P MTHFD1 C2orf68 MKRN2 MIR646HG GSTM4 RAB4A RRP7A VPS26B EMC4 KIAA2013
